regulation of telomerase RNA localization to Cajal body
Mus musculus, Gene Ontology annotations

Any process that modulates the frequency, rate or extent of telomerase RNA localization to Cajal body.

Identifier: GO:1904872
Parent terms: is a regulation of localization
Regulates: regulates telomerase RNA localization to Cajal body
Child terms with annotated genes: positive regulation of telomerase RNA localization to Cajal body (4)
Aspect: biological process
Evidence codes: IEA electronic annotation; ISO sequence orthology

Genes annotated directly (4):
- Dcp2 (decapping mRNA 2): involved in, IEA; ISO
- Dkc1 (dyskeratosis congenita 1, dyskerin): involved in, IEA; ISO
- Exosc10 (exosome component 10): involved in, IEA; ISO
- Parn (poly(A)-specific ribonuclease (deadenylation nuclease)): involved in, ISO

Further genes annotated to more specific terms (3):
Cct2, Cct4, Tcp1
